Organism: Macaca mulatta
Source: Gene Ontology annotations
Aspect: biological process
Evidence codes: IBA biological aspect of ancestor; IEA electronic annotation

Genes annotated directly (1):
- ATAD1 (ATPase family AAA domain containing 1): involved in, IBA; IEA

GO term: extraction of mislocalized protein from mitochondrial outer membrane
The removal of a mislocalized protein from the mitochondrial outer membrane.
Identifier: GO:0140570
Synonyms: extraction of mislocalized protein from outer mitochondrion membrane
Parent terms: is a extraction of mislocalized protein from membrane
